Transcription factor: Tcf7l1 (transcription factor 7 like 1 (T cell specific, HMG box)) (part 1 of 2)
Species: Mus musculus
Database: TFLink, small- and large-scale evidence

Targets (5677):
1700109H08Rik, 1810062G17Rik, 2310022A10Rik, 4930408O17Rik, 4930507D05Rik, 4930555F03Rik, 4930595D18Rik, 4933406P04Rik, 4933408J17Rik, 4933424G06Rik, 4933427D14Rik, 4933430I17Rik, 5530401A14Rik, 6430548M08Rik, 9130008F23Rik, 9330159F19Rik, 9430015G10Rik, 9530068E07Rik, A130051J06Rik, A330017A19Rik, A430033K04Rik, A730015C16Rik, A730061H03Rik, A930002H24Rik, A930004D18Rik,
AA474408, AA986860, Aaas, Aacs, Aagab, Aamdc, Aamp, Aars1, Aars2, Aasdh, Aasdhppt, Aatf, Abca1, Abca12, Abca2, Abca5, Abcb9, Abcc5, Abcf2, Abcf3, Abcg1, Abcg2, Abcg4, Abhd13, Abhd17a,
Abhd17b, Abhd18, Abhd2, Abhd4, Abhd5, Abhd8, Abitram, Ablim1, Ablim2, Abr, Abt1, Abtb1, Abtb2, Acaa1a, Acaca, Acad11, Acad12, Acad8, Acad9, Acadsb, Acap2, Acap3, Acat1, Acbd5, Acbd7,
Accs, Ace, Acer2, Ache, Acin1, Ackr4, Aco2, Acot13, Acox1, Acox3, Acp1, Acp2, Acp3, Acp5, Acsl1, Acsl4, Acss2, Acta2, Actb, Actl6a, Actn1, Actn3, Actn4, Actr1b, Actr5,
Acy1, Adam11, Adam15, Adam19, Adam5, Adam9, Adamts17, Adamts6, Adamtsl5, Adap1, Adat1, Adat3, Adcy3, Add3, Adgrb1, Adgrd1, Adgrf2, Adgrf4, Adgrv1, Adh5, Adh6a, Adipoq, Adipor1, Adipor2, Adk,
Adnp, Adnp2, Ado, Adpgk, Adprm, Adrb2, Adss2, Adtrp, Aebp2, Aen, Afap1, Afap1l2, Afdn, Aff1, Aff4, Afg3l1, Afmid, Agap1, Agap3, Agbl5, Agfg2, Aggf1, Agmo, Ago1, Ago3,
Agpat5, Agps, Agr2, Agtpbp1, Ahctf1, Ahcyl1, Ahcyl2, Ahdc1, Ahsa1, Ahsa2, AI987944, Aicda, Aida, Aifm2, Aig1, Aim2, Aimp2, Ajuba, Ak1, Ak6, Akap13, Akap8, Akap8l, Akirin2, Akna,
Aknad1, Akp3, Akr7a5, Akt1s1, Akt2, Aktip, Alcam, Aldh16a1, Aldh18a1, Aldh3b2, Aldh4a1, Aldh6a1, Aldh7a1, Aldh9a1, Aldoa, Alg10, Alg12, Alg13, Alg14, Alg2, Alg3, Alg6, Alg9, Alkbh3, Alkbh4,
Alkbh5, Alkbh7, Aloxe3, Alpl, Als2, Alx1, Alyref, Alyref2, Amacr, Ambra1, Amd1, Amer1, Amigo3, Amot, Amotl1, Amotl2, Ampd2, Ampd3, Amz2, Anapc1, Anapc11, Anapc13, Anapc15, Anapc16, Anapc2,
Anapc5, Anapc7, Angel1, Angptl2, Ank1, Ank3, Ankfy1, Ankle1, Ankra2, Ankrd10, Ankrd13a, Ankrd13c, Ankrd17, Ankrd2, Ankrd22, Ankrd24, Ankrd26, Ankrd28, Ankrd35, Ankrd37, Ankrd39, Ankrd40, Ankrd42, Ankrd50, Ankrd54,
Ankrd6, Ankrd65, Ankrd9, Ankzf1, Anln, Ano6, Ano9, Anp32a, Anp32e, Anxa11, Anxa2, Anxa5, Anxa6, Anxa8, Aox1, Aox4, Ap1g1, Ap1g2, Ap1m1, Ap1m2, Ap1s1, Ap1s2, Ap2a1, Ap2a2, Ap2b1,
Ap2m1, Ap2s1, Ap3d1, Ap3m1, Ap3m2, Ap3s1, Ap4e1, Ap4m1, Ap5m1, Ap5s1, Ap5z1, Apaf1, Apba1, Apbb2, Apbb3, Apc, Aph1a, Aph1b, Aph1c, Api5, Aplf, Apoc1, Apoe, App, Appl1,
Appl2, Aqp3, Aqp7, Aqp9, Arap1, Arap2, Arcn1, Arf1, Arf2, Arf4, Arf6, Arfgef1, Arfgef2, Arfip2, Arglu1, Arhgap1, Arhgap11a, Arhgap12, Arhgap22, Arhgap23, Arhgap24, Arhgap26, Arhgap29, Arhgap32, Arhgap4,
Arhgap44, Arhgdia, Arhgef1, Arhgef10l, Arhgef11, Arhgef16, Arhgef17, Arhgef18, Arhgef19, Arhgef2, Arhgef4, Arhgef40, Arhgef5, Arid1a, Arid1b, Arid2, Arid3a, Arid3c, Arid4a, Arid4b, Arid5b, Arih1, Arih2, Ark2c, Arl1,
Arl15, Arl16, Arl2, Arl4a, Arl5a, Arl6, Arl6ip1, Arl6ip5, Arl6ip6, Arl8b, Armc6, Armc9, Armcx1, Armh4, Arnt, Arpc1a, Arpc3, Arpc4, Arpc5, Arpc5l, Arrdc1, Arrdc3, Arrdc4, Art3, Art4,
Arv1, Asap3, Asb15, Asb6, Asb7, Ascc1, Ascc3, Asf1a, Asf1b, Ash1l, Ash2l, Asnsd1, Asph, Aspscr1, Asrgl1, Aste1, Astn1, Asxl2, Atad1, Atad2, Atad2b, Atad3a, Ate1, Atf2, Atf3,
Atf4, Atf5, Atf6, Atf7ip, Atg10, Atg101, Atg12, Atg16l1, Atg16l2, Atg2a, Atg3, Atg4a, Atg4c, Atg4d, Atg5, Atg9a, Atic, Atl1, Atl2, Atl3, Atm, Atn1, Atosb, Atp10d, Atp13a2,
Atp1a1, Atp1b3, Atp2b1, Atp2b4, Atp2c1, Atp5f1b, Atp5f1c, Atp5f1d, Atp5f1e, Atp5mc1, Atp5mc2, Atp5mc3, Atp5pd, Atp6ap1, Atp6ap2, Atp6v0a1, Atp6v0a2, Atp6v0a4, Atp6v0b, Atp6v0d1, Atp6v0e, Atp6v1a, Atp6v1b2, Atp6v1c1, Atp6v1d,
Atp6v1f, Atp6v1g1, Atp8b1, Atp9a, Atp9b, Atpaf2, Atr, Atrn, Atxn1, Atxn2l, Atxn3, Atxn7, Atxn7l1, Atxn7l3, AU040320, Auh, Avl9, Avpi1, Avpr1b, Axdnd1, Axin2, Aym1, Azi2, Azin1, B230307C23Rik,
B3galnt2, B3galt6, B3glct, B430305J03Rik, B4galnt3, B4galt3, B4galt5, B9d1, Baalc, Bad, Bag1, Bag2, Bag3, Bahcc1, Baiap2, Baiap2l1, Baiap3, Bambi, Banp, Bard1, Baz1a, Baz1b, Baz2b, Bbc3, Bbip1,
Bbof1, Bbox1, Bbs5, BC024139, BC024978, BC025920, BC029722, BC049762, Bcap29, Bcar3, Bcas1, Bcas3, Bcat2, Bccip, Bckdha, Bckdhb, Bcl11a, Bcl11b, Bcl2l1, Bcl2l12, Bcl2l2, Bcl6, Bcl7a, Bcl7b, Bcl9l,
Bclaf1, Bcs1l, Bdh1, Bdnf, Becn1, Bet1, Bet1l, Bfar, Bhlhe22, Bhlhe40, Bicd2, Bicdl1, Bin3, Birc2, Birc5, Birc6, Bivm, Blcap, Blm, Blmh, Bloc1s2, Blvrb, Blzf1, Bmal1, Bmf,
Bmp2k, Bmpr2, Bms1, Bnc1, Bnc2, Bnip3l, Bnipl, Bod1, Bod1l, Bok, Bola2, Bola3, Bop1, Bora, Bpgm, Bpifb5, Bpnt1, Brat1, Brca1, Brcc3, Brd10, Brd3, Brd4, Brf2, Bri3,
Brix1, Brme1, Brms1, Brms1l, Brox, Brpf1, Brsk2, Bsdc1, Bsg, Bst1, Btaf1, Btbd1, Btbd19, Btbd2, Btbd6, Btf3l4, Btg1, Btg2, Btla, Btrc, Bud23, Bud31, Bysl, C1d, C1galt1,
C1qtnf1, C1qtnf12, C2cd2, C2cd2l, C2cd3, C2cd5, C730034F03Rik, Ca12, Ca5b, Cab39, Cab39l, Cacfd1, Cachd1, Cacna1h, Cacnb2, Cacng2, Cactin, Cacul1, Cacybp, Cad, Cage1, Calcoco1, Calcrl, Calm1, Calm2,
Calm3, Calml3, Calr, Camk2b, Camkmt, Caml, Camsap1, Camsap2, Camta1, Cand1, Cant1, Canx, Cap1, Capn10, Capn15, Caprin1, Caprin2, Capza1, Capzb, Carf, Carm1, Carmil1, Carnmt1, Cars2, Casp2,
Casp3, Casp7, Casp8ap2, Castor1, Catsper2, Catsperd, Catsperg1, Catsperz, Cav1, Cav2, Cavin2, Cavin3, Cbarp, Cbfa2t2, Cblb, Cblc, Cbll1, Cbr2, Cbr3, Cbr4, Cbs, Cbx1, Cbx4, Cbx5, Cby1,
Cc2d1a, Cc2d1b, Ccar1, Ccbe1, Ccdc107, Ccdc112, Ccdc116, Ccdc12, Ccdc120, Ccdc126, Ccdc127, Ccdc14, Ccdc141, Ccdc146, Ccdc15, Ccdc150, Ccdc159, Ccdc163, Ccdc17, Ccdc171, Ccdc174, Ccdc18, Ccdc181, Ccdc191, Ccdc34,
Ccdc47, Ccdc50, Ccdc59, Ccdc62, Ccdc82, Ccdc85c, Ccdc88a, Ccdc9, Ccdc92, Cck, Ccl2, Ccl21a, Ccl21b, Ccl21c, Ccl25, Ccl7, Ccn1, Ccn5, Ccna2, Ccnc, Ccnd1, Ccnd2, Ccnd3, Ccne2, Ccnf,
Ccng1, Ccng2, Ccni, Ccnk, Ccnl1, Ccnt1, Ccnt2, Ccnyl1, Ccp110, Ccpg1, Ccser2, Cct3, Cct4, Cct7, Cct8, Cd109, Cd151, Cd19, Cd34, Cd47, Cd5, Cd7, Cd79a, Cd82, Cdadc1,
Cdan1, Cdc14a, Cdc14b, Cdc20, Cdc25a, Cdc26, Cdc34, Cdc40, Cdc42, Cdc42bpb, Cdc42ep4, Cdc42se1, Cdc50b, Cdc5l, Cdc6, Cdc73, Cdca2, Cdca3, Cdca5, Cdh1, Cdh3, Cdip1, Cdipt, Cdiptos, Cdk1,
Cdk11b, Cdk12, Cdk13, Cdk16, Cdk19, Cdk4, Cdk5, Cdk5r1, Cdk5rap2, Cdk7, Cdk9, Cdkl2, Cdkl3, Cdkl5, Cdkn1a, Cdkn1b, Cdkn2aip, Cdkn2d, Cdnf, Cdr2, Cdr2l, Cds1, Cds2, Cdt1, Cdv3,
Cdx1, Cdx4, Cebpg, Cela3b, Celf1, Celf3, Cemip2, Cenatac, Cenpk, Cenpo, Cenpp, Cenpu, Cenpx, Cep112, Cep120, Cep128, Cep131, Cep152, Cep162, Cep192, Cep20, Cep290, Cep295, Cep55, Cep57,
Cep63, Cep68, Cep70, Cep72, Cep76, Cep83, Cep85, Cep97, Cept1, Cers5, Cers6, Ces2e, Ces2g, Cfap119, Cfap126, Cfap20, Cfap206, Cfap210, Cfap263, Cfap298, Cfap36, Cfap52, Cfap97, Cfdp1, Cfh,
Cfl1, Cfl2, Cggbp1, Cgrrf1, Chadl, Chaf1b, Chchd2, Chchd3, Chchd5, Chchd7, Chd2, Chd3, Chd6, Chd9, Chdh, Chek1, Chek2, Cherp, Chid1, Chkb, Chmp1a, Chmp2b, Chmp3, Chmp4b, Chmp5,
Chmp6, Chmp7, Chp1, Chpf, Chst12, Chst15, Chsy1, Chsy3, Chtf18, Chtf8, Chtop, Ciao1, Ciao3, Ciapin1, Ciart, Cib1, Cibar1, Cic, Cilk1, Cipc, Cirbp, Cisd1, Cish, Cited1, Cited2,
Ciz1, Ckap2l, Ckb, Ckm, Cks1b, Clasp1, Clasrp, Clcc1, Clcn2, Clcn3, Clcn7, Cldn12, Cldn2, Cldn3, Cldn34c1, Cldn4, Cldn8, Cldnd1, Clec12a, Clec16a, Clec2d, Clic3, Clic4, Clint1, Clip1,
Clip2, Clk1, Clk4, Cln8, Clock, Clpb, Clpp, Clptm1, Clptm1l, Clpx, Cltc, Clu, Cluh, Clxn, Cmc4, Cmss1, Cmtr2, Cnbp, Cndp2, Cnih4, Cnksr1, Cnksr3, Cnn3, Cnnm2, Cnnm3,
Cnnm4, Cnot1, Cnot10, Cnot11, Cnot12, Cnot3, Cnot4, Cnot6, Cnot9, Cnppd1, Cnpy1, Cnst, Cntnap1, Cntrl, Cntrob, Coa6, Coa7, Cog1, Cog3, Cog4, Cog5, Col17a1, Col18a1, Col24a1, Col2a1,
Col8a1, Colgalt1, Commd1, Commd10, Commd1b, Commd5, Commd8, Commd9, Cop1, Copa, Copb1, Cope, Copg1, Copg2, Cops3, Cops5, Cops6, Cops7b, Cops8, Cops9, Copz1, Copz2, Coq10b, Coq2, Coq6,
Coq7, Coq8a, Coq8b, Coq9, Coro1a, Coro1c, Coro2a, Coro7, Cox14, Cox15, Cox16, Cox18, Cox19, Cox20, Cox4i1, Cox5a, Cox5b, Cox5b-ps, Cox6a1, Cox6b2, Cox7a2, Cox7a2l, Cox7c, Cox8a, Cpd,
Cpeb1, Cpeb3, Cped1, Cpped1, Cpsf1, Cpsf2, Cpsf3, Cpsf4, Cpsf4l, Cpt1a, Cpt2, Cptp, Crabp1, Crabp2, Cracr2b, Cramp1, Crat, Creb1, Creb3, Creb3l2, Creb5, Crebl2, Creld1, Creld2, Crem,
Crim1, Crkl, Crlf1, Crlf3, Crls1, Crnn, Crocc, Crppa, Crtc1, Crtc2, Cry2, Cryba4, Crybg1, Crybg2, Cryl1, Cryzl1, Cs, Csde1, Cse1l, Csf1, Csgalnact2, Csk, Csnk1a1, Csnk1d, Csnk1e,
Csnk1g2, Csnk2a1, Csnk2a2, Cspg4b, Cspp1, Csrp1, Cst3, Cstad, Cstdc2, Cstf2t, Cstf3, Ctbs, Ctc1, Ctcf, Ctdp1, Ctdsp1, Ctdsp2, Ctdspl, Ctdspl2, Ctf1, Ctif, Ctnna1, Ctnnal1, Ctnnb1, Ctnnbl1,
Ctnnd1, Ctrb1, Ctrc, Ctsd, Cttn, Ctu1, Ctxn1, Cuedc2, Cul3, Cul4a, Cul5, Cul7, Cul9, Cuta, Cutc, Cwc22, Cwf19l2, Cxadr, Cxxc1, Cyb561, Cyb5a, Cyb5b, Cyb5d1, Cyb5d2, Cyb5r2,
Cyb5r4, Cyb5rl, Cycs, Cyld, Cyp26a1, Cyp2b10, Cyp2j9, Cyp39a1, Cyp46a1, Cyp51, Cyren, Cyrib, Cysrt1, Cystm1, Cyth1, Cyth2, D2hgdh, D3Ertd751e, D5Ertd579e, D8Ertd738e, D930020B18Rik, D930048N14Rik, Daam1, Dab2, Dab2ip,
Dact3, Dad1, Dag1, Dagla, Dao, Dap3, Dapk3, Dapl1, Dazap1, Dazap2, Dbf4, Dbi, Dbil5, Dbnl, Dbp, Dbr1, Dcaf1, Dcaf10, Dcaf11, Dcaf12, Dcaf13, Dcaf15, Dcaf7, Dcaf8, Dcakd,
Dclre1c, Dcp1a, Dcp2, Dcps, Dctn1, Dctn4, Dctn5, Dctn6, Dctpp1, Dcun1d4, Dcxr, Dda1, Ddb1, Ddb2, Ddi2, Ddit3, Ddit4, Ddost, Ddx10, Ddx17, Ddx18, Ddx19b, Ddx21, Ddx23, Ddx31,
Ddx39a, Ddx3x, Ddx41, Ddx42, Ddx49, Ddx50, Ddx51, Ddx54, Ddx55, Ddx56, Ddx59, Deaf1, Decr1, Dedd, Dedd2, Defb1, Degs1, Dennd2c, Dennd4a, Dennd4c, Dennd6a, Derl1, Derpc, Desi1, Desi2,
Dgat1, Dgka, Dgkb, Dgkd, Dgkz, Dguok, Dhcr24, Dhcr7, Dhrs13, Dhrs3, Dhx29, Dhx30, Dhx32, Dhx35, Dhx37, Dhx38, Diaph1, Diaph3, Dicer1, Dip2a, Dip2b, Dipk2a, Dis3, Dis3l2, Dixdc1,
Dkk1, Dlc1, Dlg1, Dlgap4, Dll1, Dlx5, Dmac2, Dmkn, Dmxl2, Dnaaf19, Dnaaf3, Dnaaf5, Dnai1, Dnai2, Dnai4, Dnai7, Dnaja1, Dnaja3, Dnaja4, Dnajb1, Dnajb11, Dnajb12, Dnajb14, Dnajb2, Dnajb5,
Dnajb9, Dnajc1, Dnajc13, Dnajc14, Dnajc17, Dnajc19, Dnajc27, Dnajc30, Dnajc4, Dnajc5, Dnajc7, Dnajc8, Dnal4, Dnase2a, Dner, Dnhd1, Dnlz, Dnm1l, Dnm2, Dnm3, Dnmt1, Dnmt3a, Dnpep, Dnttip2, Dock1,
Dock10, Dock5, Dock7, Dock9, Dohh, Dok3, Dolpp1, Donson, Dop1b, Dot1l, Dpcd, Dpf2, Dph1, Dph3, Dph6, Dpm1, Dpm2, Dpp3, Dpy19l1, Dpy19l4, Dpysl2, Dr1, Dram1, Drc10, Drc3,
Drc8, Drg1, Drosha, Dsc3, Dsel, Dsg3, Dsn1, Dst, Dtl, Dtnb, Dtwd1, Dtymk, Duoxa1, Dus1l, Dus2, Dus4l, Dusp1, Dusp11, Dusp13, Dusp14, Dusp16, Dusp18, Dusp2, Dusp3, Dusp7,
Dusp8, Dvl3, Dync1i2, Dynlrb1, Dynlt1, Dynlt3, Dynlt4, Dyrk1b, Dyrk3, Dzank1, Dzip1l, E130114P18Rik, E130116L18Rik, E2f1, E2f3, E4f1, Ebag9, Ebf1, Ecd, Ece2, Echdc1, Echs1, Ecm1, Edar, Edaradd,
Eddm13, Edem1, Edem3, Edrf1, Eea1, Eed, Eef1a1, Eef1akmt1, Eef1akmt4, Eef1b2, Eef1d, Eef1g, Eef2, Eef2k, Eef2kmt, Eeig1, Efl1, Efna1, Efnb1, Efnb2, Efs, Eftud2, Egln1, Egln2, Egr2,
Egr3, Ehbp1, Ehd2, Ehd3, Ehd4, Ehmt1, Ei24, Eif1a, Eif1ax, Eif1b, Eif2ak3, Eif2ak4, Eif2b1, Eif2b2, Eif2b4, Eif2b5, Eif2s1, Eif2s2, Eif3c, Eif3e, Eif3f, Eif3k, Eif4a1, Eif4a2, Eif4b,
Eif4e, Eif4e1b, Eif4e2, Eif4e3, Eif4ebp2, Eif4enif1, Eif4g2, Eif5a2, Eif5b, Elac2, Elavl1, Elf1, Elf2, Elf3, Elf4, Elk4, Ell, Ell3, Eloa, Elovl1, Elovl5, Elovl6, Elp1, Emc10, Emc8,
Emc9, Emcn, Emd, Emg1, Emilin3, Eml6, Emp1, Emsy, En1, Enc1, Endov, Engase, Enoph1, Enpp5, Ensa, Entpd6, Entpd7, Entrep2, Entrep3, Eny2, Eogt, Ep300, Ep400, Epb41, Epb41l1,
Epb41l5, Epb42, Epc1, Epcam, Epha2, Epha7, Ephb3, Ephb4, Ephb6, Ephx1, Epm2aip1, Epn2, Epo, Eprs1, Eps15l1, Eps8, Eps8l3, Erap1, Erc1, Ercc1, Ercc2, Ercc4, Ercc6, Ercc6l2, Erg28,
Ergic1, Eri1, Eri2, Erich1, Erln, Erp29, Esco1, Esd, Esf1, Espl1, Espn, Esrp1, Esrp2, Esrra, Esrrb, Esyt1, Esyt2, Esyt3, Etaa1, Etf1, Etfa, Etfb, Etfrf1, Etnk1, Ets1,
Etv1, Etv4, Etv5, Etv6, Eva1c, Evi5l, Evl, Evpl, Exd1, Exoc1, Exoc3l2, Exoc5, Exoc8, Exosc1, Exosc5, Exosc7, Exosc9, Ext1, Ext2, Extl1, Eya2, Eya3, Ezh2, Ezr, F11r,
F3, Fabp5, Fadd, Faf1, Faf2, Fahd1, Fam107b, Fam110a, Fam111a, Fam117b, Fam120a, Fam120b, Fam135a, Fam13b, Fam13c, Fam149b, Fam162a, Fam167a, Fam168a, Fam168b, Fam169a, Fam171a2, Fam171b, Fam178b, Fam180a,
Fam185a, Fam193a, Fam20b, Fam216a, Fam219a, Fam219b, Fam220a, Fam221a, Fam227a, Fam227b, Fam3a, Fam3c, Fam50b, Fam53a, Fam53c, Fam72a, Fam76a, Fam76b, Fam98a, Fam98c, Fancc, Fancf, Fancl, Fancm, Far1,
Farp2, Farsa, Fastk, Fat1, Fau, Fbl, Fblim1, Fbrsl1, Fbxl12, Fbxl18, Fbxl19, Fbxl3, Fbxl4, Fbxl8, Fbxo11, Fbxo24, Fbxo25, Fbxo28, Fbxo30, Fbxo31, Fbxo34, Fbxo36, Fbxo38, Fbxo42, Fbxo45,
Fbxo46, Fbxo48, Fbxo5, Fbxw11, Fbxw4, Fbxw5, Fbxw7, Fbxw9, Fcgbp, Fchsd1, Fchsd2, Fdft1, Fdx1, Fdxacb1, Fdxr, Fech, Fem1al, Fem1c, Fermt1, Ferry3, Fetub, Fez1, Fgd6, Fgf1, Fgfbp1,
Fgfbp3, Fgfr1, Fgfr2, Fh1, Fhad1, Fhdc1, Fhip1b, Fhip2a, Fhit, Fhod1, Ficd, Fign, Fip1l1, Fis1, Fitm2, Fkbp15, Fkbp4, Fktn, Flcn, Flrt3, Flt3l, Flvcr1, Fmc1, Fmn1, Fmnl2,
Fnbp1, Fnbp4, Fndc3a, Fndc3b, Fndc7, Fnip1, Fnip2, Fos, Fosb, Fosl2, Foxa1, Foxa3, Foxb1, Foxh1, Foxi3, Foxj2, Foxj3, Foxk2, Foxn3, Foxo1, Foxo3, Foxo6, Foxp1, Foxp3, Foxred1,
Foxred2, Fpgs, Frg2f1, Frmd4a, Frmd4b, Frmd6, Frmpd1, Frs2, Frs3, Fry, Fryl, Frzb, Fscn1, Fsd1l, Fstl1, Fstl3, Fth1, Ftl1, Ftsj3, Fubp3, Fundc1, Fuz, Fxr2, Fxyd3, Fyttd1,
Fzd10, Fzd2, Fzd4, Fzd5, Fzd7, Fzd8, Fzd9, Fzr1, G3bp1, G3bp2, G6pc3, G6pdx, Gaa, Gabpb1, Gabpb2, Gad2, Gadd45a, Gadd45b, Gadd45g, Gak, Gale, Galk1, Galns, Galnt15, Galnt18,
Galnt9, Gamt, Gan, Ganab, Gapvd1, Gar1, Garem1, Garnl3, Gars1, Gart, Gas1, Gas2, Gas2l1, Gata3os, Gata6, Gatad1, Gatad2a, Gatad2b, Gatb, Gatc, Gatd1, Gatd3a, Gbe1, Gbf1, Gbp4,
Gbp5, Gcc1, Gcc2, Gcdh, Gch1, Gchfr, Gck, Gclm, Gda, Gdi2, Gdpd5, Gdpgp1, Gemin2, Gemin4, Gemin6, Get3, Get4, Gfm2, Gfod1, Gfod2, Gfpt1, Gga1, Gga3, Ggct, Ggn,
Ggnbp1, Ggnbp2, Ggps1, Ggt5, Ggt6, Ggt7, Ggta1, Gid4, Gid8, Gigyf2, Gin1, Ginm1, Gins2, Gins3, Gipc1, Gipc2, Git1, Git2, Gjb3, Gjc1, Gk5, Gla, Glb1, Glb1l, Glb1l2,
Gle1, Glg1, Gli2, Glis3, Glo1, Glp1r, Glrx3, Glrx5, Gls, Glt28d2, Gltp, Glud1, Glyr1, Gm10382, Gm10549, Gm10643, Gm10644, Gm10699, Gm10715, Gm10717, Gm10718, Gm10719, Gm10720, Gm10722, Gm10778,
Gm10941, Gm11168, Gm11733, Gm11992, Gm14137, Gm16253, Gm17268, Gm19426, Gm20390, Gm20403, Gm20431, Gm20458, Gm20517, Gm20521, Gm20604, Gm20696, Gm20715, Gm21738, Gm21969, Gm21974, Gm21981, Gm21992, Gm26897, Gm27021, Gm27029,
Gm28051, Gm29427, Gm29609, Gm2a, Gm37240, Gm42421, Gm42674, Gm42688, Gm42791, Gm42878, Gm43552, Gm43720, Gm49486, Gm5113, Gm5141, Gm5148, Gm527, Gm5464, Gm5617, Gm6658, Gm7008, Gm826, Gm9903, Gm9922, Gm9925,
Gm9949, Gm9958, Gmeb2, Gmfb, Gmfg, Gmnn, Gmppb, Gmpr2, Gna11, Gna13, Gnai3, Gnaz, Gnb1, Gnb2, Gne, Gng12, Gng5, Gng7, Gngt2, Gnl3, Gnpat, Gnpnat1, Gnptab, Golga1, Golga2,
Golga3, Golga4, Golga5, Golga7, Golim4, Golm2, Golph3l, Gon7, Gorasp2, Got1, Gpaa1, Gpam, Gpatch11, Gpatch2, Gpatch2l, Gpbp1, Gpc2, Gpc5, Gpd1l, Gpd2, Gphn, Gpld1, Gpn3, Gpnmb, Gpr107,
Gpr137, Gpr146, Gpr155, Gpr160, Gpr161, Gpr176, Gpr180, Gpr19, Gpr63, Gpr75, Gprc5c, Gps1, Gpt2, Gpx1, Gpx2, Gramd2a, Gramd2b, Gramd4, Grb2, Grhl1, Grhpr, Grip1, Grk4, Grk6, Grm6,
Grn, Grpel1, Grpel2, Gsk3a, Gsk3b, Gsn, Gspt1, Gss, Gstm1, Gstm6, Gstm7, Gstz1, Gtf2a1, Gtf2a2, Gtf2b, Gtf2e2, Gtf2f2, Gtf2h1, Gtf2h3, Gtf2i, Gtf3a, Gtf3c1, Gtf3c2, Gtf3c4, Gtf3c5,
Gtpbp1, Gtpbp2, Gtpbp3, Gtpbp4, Gtpbp6, Gtpbp8, Gtse1, Guca1a, Guca2a, Gucd1, Guf1, Gxylt1, Gzf1, H13, H1f3, H2ac11, H2ac13, H2ac18, H2ac20, H2ac22, H2ac23, H2ac4, H2ac6, H2ac7, H2ac8,
H2ax, H2az1, H2az2, H2bc14, H2bc21, H2bc22, H2bc3, H2bc7, H3-3a, H3c1, H3c2, H4c1, Habp2, Hace1, Hadhb, Hagh, Has2, Has3, Hat1, Haus2, Haus3, Haus5, Haus6, Haus7, Haus8,
Hax1, Hbp1, Hbs1l, Hccs, Hcfc1r1, Hdac10, Hdac11, Hdac4, Hdac5, Hdac6, Hdac7, Hddc2, Hdgf, Hdgfl2, Hdhd2, Hdlbp, Heatr1, Heatr3, Heatr5b, Hectd1, Helb, Helq, Hemk1, Hepacam2, Herc2,
Herc4, Herpud1, Hes1, Hes5, Hes6, Hexb, Hexim1, Hexim2, Hgs, Hgsnat, Hibch, Hid1, Hif1a, Hif1an, Higd1a, Higd2a, Hilpda, Hinfp, Hint2, Hint3, Hipk3, Hirip3, Hist1h2ap, Hivep1, Hivep2,
Hivep3, Hjurp, Hlf, Hmbox1, Hmcn1, Hmg20a, Hmgb1, Hmgb2, Hmgb3, Hmgcs1, Hmgn2, Hmgxb4, Hmmr, Hmox1, Hmx1, Hmx2, Hnrnpa1, Hnrnpa2b1, Hnrnpa3, Hnrnpab, Hnrnpc, Hnrnpdl, Hnrnpf, Hnrnph2, Hnrnpk,
Hnrnpl, Hnrnpr, Hnrnpu, Hnrnpul1, Hnrnpul2, Homer1, Homez, Hook1, Hook2, Hook3, Hopx, Hoxa2, Hoxa4, Hoxa5, Hoxb1, Hoxb5, Hoxb6, Hoxb8, Hoxb9, Hoxc13, Hoxc8, Hoxd8, Hp1bp3, Hpf1, Hps3,
Hps4, Hps5, Hras, Hs2st1, Hs3st3b1, Hs3st6, Hsbp1, Hscb, Hsd17b7, Hsdl2, Hsf1, Hsf4, Hsp90aa1, Hsp90ab1, Hsp90b1, Hspa13, Hspa14, Hspa2, Hspa4, Hspa8, Hspa9, Hspb1, Hspb2, Hspb6, Htatip2,
Htatsf1, Htra1, Hus1, Hyal3, Hyou1, Iba57, Ica1l, Icam1, Id1, Id2, Id3, Id4, Idh1, Idh3g, Idi1, Idnk, Ido2, Ier2, Ier5l, Iffo2, Ifitm1, Ifitm10, Ifitm2, Ifitm7, Ifnar1,
Ifngr1, Ifrd1, Ifrd2, Ift122, Ift140, Ift172, Ift20, Ift22, Ift25, Ift27, Ift46, Ift74, Igf2, Igfn1, Igk, Igkv10-96, Igll1, Igsf9, Igsf9b, Ikbip, Ikbkg, Ikzf5, Il11ra1, Il13ra1, Il17rb,
Il17re, Il1f10, Il1r2, Il20rb, Il22ra1, Il31ra, Il33, Il4i1, Il6st, Ilf2, Ilf3, Ilk, Ilkap, Immt, Imp4, Impdh2, Inafm1, Inava, Incenp, Inf2, Ing1, Ing2, Ing3, Ing5, Inhbb,
Inip, Ino80, Ino80e, Inpp4a, Inpp4b, Inpp5a, Inpp5d, Inpp5e, Inpp5f, Inpp5k, Insig2, Insm1, Insr, Ints10, Ints11, Ints14, Ints2, Ints3, Ints4, Ints5, Ints6, Ints7, Ints9, Ipmk, Ipo13,
Ipo5, Ipo9, Ippk, Iqank1, Iqcg, Iqch, Iqck, Iqgap1, Irak4, Ireb2, Irf1, Irf2bp2, Irf6, Irf7, Irf9, Irx2, Irx3, Irx4, Irx5, Isca1, Isca2, Iscu, Isoc2a, Ist1, Isy1,
Isyna1, Itga2b, Itga3, Itga6, Itgb1, Itgb1bp1, Itgb4, Itm2b, Itpk1, Itpkb, Itprid2, Itprip, Itsn1, Ivd, Ivns1abp, Izumo4, Jade1, Jade2, Jag1, Jak1, Jarid2, Jazf1, Jkamp, Jmjd1c, Jmjd4,
Jmy, Josd1, Josd2, Jpt2, Jun, Junb, Jup, Kansl1, Kansl2, Kansl3, Kars1, Kat14, Kat2b, Kat6a, Kat6b, Kat7, Katna1, Katnal1, Katnal2, Katnb1, Katnbl1, Katnip, Kbtbd11, Kbtbd2, Kbtbd3,
Kbtbd7, Kcnab1, Kcnab2, Kcnb2, Kcne3, Kcng1, Kcnh1, Kcnh2, Kcnh4, Kcnj2, Kcnj3, Kcnn4, Kctd10, Kctd12, Kctd14, Kctd18, Kctd2, Kctd5, Kctd7, Kctd8, Kctd9, Kdm1a, Kdm1b, Kdm2b, Kdm3a,
Kdm4a, Kdm4b, Kdm4c, Kdm5a, Kdm5b, Kdm5c, Kdm6b, Kdm7a, Kdm8, Kdsr, Khdc4, Khk, Kiaa0100, Kif16b, Kif17, Kif18a, Kif21a, Kif24, Kif3a, Kif7, Kif9, Kifc2, Kifc5b, Kin, Kirrel1,
Kit, Kiz, Klc1, Klc2, Klc3, Klf10, Klf11, Klf13, Klf16, Klf3, Klf4, Klf5, Klf7, Klf9, Klhdc2, Klhdc3, Klhdc4, Klhdc8b, Klhl12, Klhl18, Klhl20, Klhl21, Klhl26, Klhl36, Klhl38,
Klhl5, Klhl9, Klk10, Kmt2a, Kmt2b, Kmt2d, Kmt5a, Kmt5b, Kmt5c, Knop1, Knstrn, Kntc1, Kpna3, Kpna4, Kpnb1, Krcc1, Kremen1, Kri1, Krt14, Krt17, Krt32, Krt33a, Krt42, Krt5, Krt74,
Krt75, Krt90, Krtap16-1, Krtap2-20, Ksr1, Kxd1, Kyat3, L1cam, L3hypdh, Lactb2, Lad1, Lama2, Lama4, Lama5, Lamb2, Lamb3, Lamc1, Lamc2, Lamp2, Lamtor1, Lamtor2, Lamtor4, Lao1, Lap3, Laptm4a,
Laptm4b, Large2, Larp1b, Larp7, Lars1, Las1l, Lasp1, Lats1, Lats2, Lbhd1, Lbp, Lbr, Lca5, Lclat1, Ldlr, Ldlrap1, Lef1, Lemd1, Lemd2, Lemd3, Leng8, Leprot, Letm1, Letm2, Lfng,
Lgals3, Lgals7, Lgi4, Lgr4, Lhfpl7, Lhx2, Lhx4, Lhx6, Lias, Lif, Lig1, Lig3, Lig4, Limd1, Limk1, Lin52, Lin7b, Lin9, Lingo1, Lins1, Lipk, Lipt1, Litaf, Llgl1, Llgl2,
Lman1, Lman2, Lmbr1, Lmbr1l, Lmbrd1, Lmbrd2, Lmf2, Lmna, Lmo3, Lmo7, Lmtk2, Lnpep, Lnx2, Lonp1, Lonp2, Lpar1, Lpar6, Lpin1, Lpp, Lratd1, Lrba, Lrch3, Lrch4, Lrfn4, Lrig1,
Lrig3, Lrp1, Lrp11, Lrpap1, Lrpprc, Lrrc14, Lrrc18, Lrrc27, Lrrc28, Lrrc31, Lrrc40, Lrrc41, Lrrc42, Lrrc45, Lrrc46, Lrrc49, Lrrc51, Lrrc56, Lrrc57, Lrrc58, Lrrc59, Lrrc66, Lrrc72, Lrrc75a, Lrriq4,
Lrrk1, Lrwd1, Lsm11, Lsm14b, Lsm3, Lsm4, Lsm6, Lsm7, Lss, Ltb4r2, Ltbp2, Ltc4s, Ltn1, Ltv1, Luc7l, Luzp1, Lyar, Lynx1, Lysmd1, Lysmd3, Lztr1, Lzts2, M6pr, Mab21l3, Macf1,
Maco1, Macrod2, Mad1l1, Mad2l1, Madd, Maf, Maf1, Maff, Mafk, Mageb3, Maged2, Magi1, Magi3, Magohb, Maip1, Mal2, Malsu1, Malt1, Mamstr, Man1a, Man1b1, Man1c1, Man2b2, Manba, Manf,
Mansc1, Map1lc3a, Map1lc3b, Map2k1, Map2k4, Map2k7, Map3k14, Map3k2, Map3k3, Map3k5, Map3k6, Map3k7, Map3k9, Map4, Map4k1, Map4k3, Map4k4, Map4k5, Map7, Mapda, Mapk1, Mapk6, Mapk7, Mapk8, Mapk8ip3,
Mapk9, Mapkapk3, Mapkapk5, Mapkbp1, Mapre2, Mapre3, Marchf3, Marcks, Marf1, Mark2, Mark4, Mars1, Mars2, Marveld2, Mast2, Mast3, Mast4, Mastl, Mat2b, Matcap1, Matn4, Matr3, Mau2, Mavs, Max,
Mbd2, Mbd3, Mbd4, Mbd5, Mbd6, Mbip, Mblac2, Mbnl1, Mcat, Mcc, Mccc1, Mcee, Mcl1, Mcm10, Mcm2, Mcm3, Mcm7, Mcm8, Mcmbp, Mcoln1, Mcoln3, Mcph1, Mcrip2, Mcrs1, Mcub,
Mcur1, Mdh2, Mdm2, Mdm4, Me2, Mea1, Mecom, Mecr, Med1, Med12, Med17, Med18, Med19, Med20, Med22, Med25, Med26, Med27, Med29, Med31, Med4, Med6, Med7, Med8, Med9,
Mef2a, Mef2d, Megf9, Meig1, Meis1, Men1, Mepce, Mesd, Met, Metap1d, Metrnl, Mettl13, Mettl14, Mettl15, Mettl2, Mettl25, Mettl28, Mettl4, Mettl9, Mex3c, Mex3d, Mfap1a, Mfap1b, Mfap3l, Mfge8,
Mfn1, Mfsd1, Mfsd11, Mfsd12, Mfsd8, Mgat1, Mgat2, Mgme1, Mgst1, Mgst3, Mia2, Mib1, Mical2, Micall1, Micos10, Micos13, Mideas, Midn, Mien1, Mier1, Miga2, Mill1, Mims1, Mindy1, Mindy2,
Mindy3, Mios, Mipol1, Mis18a, Mitd1, Mitf, Mix23, Mkks, Mkln1, Mknk1, Mknk2, Mkrn1, Mlec, Mlf2, Mlh1, Mlh3, Mllt10, Mllt11, Mllt6, Mlst8, Mlx, Mlxipl, Mmaa, Mmab, Mmachc,
Mmadhc, Mmd, Mmgt1, Mmgt2, Mmp17, Mmp25, Mms19, Mmut, Mnd1, Mnmip1, Mnt, Mob1a, Mob2, Mob3a, Mobp, Mocs1, Mocs2, Mocs3, Mon1a, Mon1b, Mon2, Morc3, Morf4l1, Morf4l2, Morn1,
Morn5, Mospd3, Mov10, Mpc1, Mpdu1, Mpdz, Mpeg1, Mphosph10, Mphosph6, Mphosph9, Mplkip, Mpnd, Mpped1, Mprip, Mpv17, Mpv17l2, Mpzl1, Mrfap1, Mrgbp, Mrgprf, Mrm1, Mrm2, Mrnip, Mroh1, Mroh2a
